Set: PMC10115638-41591 2023 2255 MOESM4 ESM.xlsx-HGG MYCN deletions-Unnamed 6 MYCN
Species: Homo sapiens
Database: Enrichr library Rummagene transcription factors
Study: PMC10115638
Set type: gene sets mined from supplementary tables of open-access papers
Resource: https://rummagene.com/

Genes (55):
OR10AG1, OR4C11, OR4C16, OR4C6, OR4P4, OR4S2, OR5AK2, OR5AK3P, OR5AP2, OR5AR1, OR5AS1, OR5D14, OR5D18, OR5I1, OR5J2, OR5L1, OR5L2, OR5M1, OR5M10, OR5M11, OR5M3, OR5M8, OR5M9, OR5T1, OR5T2,
OR5T3, OR5W2, OR8H1, OR8H2, OR8H3, OR8I2, OR8J2, OR8J3, OR8K1, OR8K3, OR8K5, OR8U1, OR8U3, OR8U8, OR8U9, OR9G1, OR9G4, TRIM43, TRIM43B, TRIM49, TRIM49B, TRIM49C, TRIM49D1, TRIM49D2, TRIM51,
TRIM51G, TRIM64, TRIM64B, TRIM64C, TRIM77
